# G protein-coupled UDP receptor activity

Organism: Gallus gallus
Source: Gene Ontology annotations
Aspect: molecular function
Evidence codes: IBA biological aspect of ancestor; IEA electronic annotation

Combining with a nucleotide and transmitting the signal to a heterotrimeric G-protein complex to initiate a change in cell activity, activated by UDP.

Genes annotated directly (1):
- P2RY6 (pyrimidinergic receptor P2Y6): enables, IBA; IEA

Identifier: GO:0045029
Parent terms: is a G protein-coupled pyrimidinergic nucleotide receptor activity
